Organism: Homo sapiens
Source: ENCODE eCLIP, as collected in the RBP Gene Set Collection v1.0
Content: genes whose RNA carries reproducible eCLIP peaks of the protein in the named cell line

Bound RNAs (1477):
STT3B, APLP2, XPO6, DVL2, PDCD6, CCDC57, ZNF43, PRRC2B, ZNF652, CDC42SE2, PHC3, GRB2, R3HDM2, PTH2R, STRBP, LINC02405, SLTM, DDX39A, UBE2I, SNX9, AP3D1, PRPF8, CTBP2, ZNF512, TUBGCP2,
USP14, ZNF638, BCL6, MTA1, KMT5A, UGGT2, RNPS1, DPH7, JAK2, STXBP2, TMEM123, SIRT7, RYK, MORC3, RANBP3, NSRP1, OR51B5, SMPD4BP, POM121C, PKNOX1, UBE2Q2P2, ELOVL6, AKAP17A, MBNL1, RBM26,
OGT, RPS24, KIF2A, ABO, LAMP1, TRIM58, ZCCHC14, XRN2, BCKDHB, FGF13, GNB1L, ABCB10, CHD2, NAXD, DENND6A, MFGE8, TSPAN14, ZNF169, FOXK2, XRRA1, TCF4, LAPTM4B, TCIRG1, QRICH1, MYH9,
EED, RMDN3, PTK2, TEAD1, PABPC4, TEX22, TRRAP, MCPH1, RERE, ARHGAP12, ZNF680, CUL3, CORO1C, PAN3, RAG1, HERC2P9, ZZZ3, ZFAND3, CRKL, NSUN5, ATP1A1, PHRF1, RAC1, GAK, BLOC1S5-TXNDC5,
CRAMP1, PSMD7, RPRD1B, RPL4, AATF, MED27, HIBADH, MAP3K4, ANTXR2, TAF2, AMD1, ZDHHC17, NUP62, MATR3, PICALM, GATA2, MLXIP, MROH1, CDC14A, NCAPG2, ABCB7, LRP12, PLCL1, AGAP1, QKI,
COA1, TXLNA, TXNRD1, CNIH1, SPPL2B, CELF1, XIST, THOC2, U2SURP, SAR1A, TTC7B, RUSC1, ISYNA1, LINC02476, HSP90AB1, ITFG1, TRAPPC8, FLCN, U2AF2, OSBPL9, AGPAT5, TOP1MT, PPP2R5E, ERP44, SART3,
RSRC1, SRRM1, ASXL2, VPS13A, EP300, NUP210, RAB28, FAM120A, TANGO2, INTS1, C22orf39, LINC00470, ANAPC10, CD46, DNAAF5, EVI5, GUK1, IMMP2L, FANCA, GMPS, MTHFSD, MAPK8, STK3, PAK2, DROSHA,
ZNF212, RAB11FIP3, ATAD3A, STRN4, LYPLA1, ADD1, MSN, TRIM44, SSBP2, MAP3K7, TMEM131, RARG, PRH1, GIPR, EIPR1, DDB1, SMPD4, ZHX1-C8orf76, TULP4, LEPR, DNAJC5, CFL1, CMC2, LINC00534, SELENOI,
CTNND1, LINC01446, RASA3, SIAH1, DGCR2, TAOK2, ZNF430, RPL11, RBBP6, LENG8, TMEM209, WDR4, TCF3, ZNF317, KCTD3, YEATS2, SLC25A25, SORT1, MEIOB, LTBP1, AP2A2, ANAPC4, BAGE2, TENT2, TBL1X,
SDHAP3, MAD1L1, BMS1P20, KAZN-AS1, ARID1B, SLC4A1AP, OR1F1, RPS6KB1, PSKH1, KIAA0232, ADNP2, EPN2, MAFG, ZNF721, HSPA4, DTYMK, NET1, ADRM1, HIRA, CLIC2, PTPN23, ATP9B, MICALL2, GPATCH2L, LUZP1,
TNRC6B, HDAC5, GNB1, ZNF304, CUL4A, CA8, PPARD, ATAD2, NDUFA10, PIP4K2A, ZDHHC7, REV3L, ZBTB11, MAPKAPK2, SLC38A5, OSER1, SNAP47, HIPK1, TARBP1, FOXRED1, PIGG, ATG4B, PEX14, SAMTOR, SMCHD1,
ING1, PSMD14, MAPK6, SNHG17, ANP32B, PUF60, PALS2, ACVR1, WDR5, PPP6R1, SCAP, CD55, GET4, LRBA, RNF4, GP6-AS1, AHSA2P, CHD9, ZNF670-ZNF695, PSMD13, PRKDC, FOXK1, FKBP1A, SMAP2, WDR45B,
SCML2, PTMA, UCKL1, GPBP1, USP10, PELP1, OSBP, BSG, ATP6V0A1, DGCR8, ABCC4, NCKAP1, RYBP, STIM1, MSI2, RPIA, FADS3, DCK, EHMT1, CTPS1, TSC1, NOPCHAP1, PPP2R2A, TEX9, RNU11,
VPS26C, RPS7, GRB10, USP33, ARB2A, PTDSS2, DEAF1, CHPF2, RPL18A, ELF2, IL4I1, SEC14L1, SNRNP70, SZRD1, SHF, NEDD4L, CTBP1, SIRT3, SNX29, USP24, AGPAT3, TMEM38B, KANSL1, NUP54, PDE8A,
EIF3E, EXOC3, RBM12, CCDC14, TRAF2, GLRX3, ARL8B, RAD23B, EIF4A1, SAMSN1, NUP35, ATP2C1, VDAC2, PFKFB3, NDST1, POLD2, MBOAT2, PCGF3, HIPK2, HGS, SHCBP1, RTL10, ANAPC2, PCNT, FAF1,
ROCK2, UBFD1, HK1, SRPK2, TBCD, DENND1A, TMEM168, KIAA2013, HDLBP, OSBPL6, XPR1, NCAL1, ODC1, GFM2, CAPZB, NSMAF, AFG3L2, ACER3, RSBN1, ZNF100, CNOT6, DNA2, E4F1, ADAMTS14, HNRNPA0,
FLNC, RPS15A, NECAP2, ATP2B1, FURIN, GALNT7, PHTF2, ZFYVE9, TPM3, CALU, UBAP1, TBL1XR1, EZH2, NOL10, ZNF598, ATP11A, RPL28, MRPS18A, USP42, LINC01399, MTX2, SETD5, NOCT, IPO11, MGAT1,
EIF3H, LEMD3, SLC5A3, NNT, CDC25A, MICAL3, PPARGC1B, WDR1, SP140L, ZBTB35, NAT10, NSL1, TJP1, SEC63, ANO10, GATAD2B, ANK1, MBD2, P4HA1, SLC25A21, USP48, PDLIM7, HNRNPM, TAF4, CDC42,
TNRC18, RAP1GAP, USP36, MEMO1, PRRC2C, ANO8, TNKS, TRIM24, STMP1, PSME3IP1, DCTN4, MIR4713HG, ACBD6, BIRC2, PCMTD2, BRD2, RBM17, PARL, TMEM164, NELFA, CDC27, ATM, MIR326, ARHGEF12, ALDH1A2,
USP1, TRA2B, ARHGEF7, LINC02428, VAPB, RILP, THRB, SS18L1, SF3B2, IGF2BP2, DCUN1D1, ZNF852, TBC1D5, PTPRJ, CCNY, BRWD3, SUPT5H, MSH3, CRCP, NSUN2, DNAJC3, TBC1D14, PDK1, SMG7, GUSBP11,
NARF, RSL24D1, ACAP2, ARHGAP21, GAB2, PCM1, MECP2, VAPA, ST7-OT4, STXBP5, GAB3, MAP4K3, MED14, LINC02994, DSTYK, NUP153, SRRM2, SYCP2L, CHFR, CYTH1, TPTEP1, CCDC66, SLC4A2, UHRF2, ANXA11,
NDC1, COMMD10, DTL, VPS37A, PSMA5, TMEM248, WDPCP, RCL1, MGC4859, GABRE, EP400, CDCA5, TMEM181, SCCPDH, TRAP1, ZNF431, UCHL5, BCR, RPL21, GABRG3, NDEL1, CBX3, TMEM160, OXCT1, POFUT2,
HERPUD2, MAP3K1, NCK1, DPY30, HOXB3, ST7, HNRNPAB, FMC1-LUC7L2, CYP51A1, BAZ1B, POLG-DT, WHAMMP4, ANKLE2, ZNF746, STAM, CLK1, RNASET2, RBM4, DCAF6, TUBGCP6, RBM14-RBM4, CHSY1, QTGAL, RCC2, MAPK12,
RNF32-DT, BUB1, RBM20, ARID4B, CLOCK, ZNF207, LINC02506, CDK6, PPIG, CEP83, EIF5B, ERCC1, FRG1GP, ANKRD17, PDPK1, DEK, PDCD6-AHRR, WDR37, FAM178B, UBE2N, HP1BP3, AXIN1, CLPTM1L, GSE1, MRFAP1,
SMARCC1, PEAK1, AMFR, E2F3, ST3GAL2, CDC42BPA, HDAC7, KRIT1, SENP3-EIF4A1, LRRC40, TTC3, GSPT1, NUP50, SBNO2, MTG2, PPP6R2, GPI, JPX, HERC4, WDSUB1, MAPK1, SEPTIN9, TBC1D15, CDCA2, HBE1,
THEM4, KMT2C, LPIN1, SCMH1, DAZAP1, RAD51B, ECD, MARCHF7, CENPE, CANX, CTC1, CMC1, ANKRD11, RAB12, AKAP10, CYB5R4, CHST11, CDK17, EXOC4, PKN2, ZNF609, DBF4, MFN2, JMJD1C, EDEM1,
ZNF714, UBR3, PVT1, GNA12, SCARB1, WDR27, DCUN1D5, RPH3AL, LMAN2, MICA, ILF3, NUDT3, VPS37B, HERC2, TARDBP, NUP85, EPIC1, ZFP62, CHD6, ZNF577, PAXBP1, SLBP, RPS8, SLC19A2, XKR3,
URI1, DDX5, CSNK1D, CD164, RAB35, HIVEP1, CLK3, RREB1, INO80B-WBP1, CTB-1I21.1, DENND1B, ANKRD10, EPC2, STK32C, RCOR1, SLC39A9, ADIPOR2, TMEM74B, RNF123, KLHDC10, LRPPRC, UBE2J2, EML3, HHEX, STK26,
LMBR1, BMS1, LYPLA2, KIAA1328, MLEC, HDAC4, HIBCH, WAC, FNIP1, ZNF121, TM9SF5P, PNRC1, CABIN1, ZFP91-CNTF, CDC5L, SSBP1, ROR2, RAB7A, WDR48, TAL1, HERC1, MOGS, PRR4, ARHGEF18, MARK2,
PRDM10, TRIM11, UGGT1, ARIH1, ZDHHC8, GLCCI1, GTPBP10, IARS1, SMPD2, ZNF280B, MOB1B, C1orf159, PPIL4, NR3C1, SH3BP5L, CBFA2T3, ASAP2, LINC00324, LSS, IGF2R, EEF1E1-BLOC1S5, HNRNPU, ADAM10, TMEM245, AHRR,
RPS3A, COQ8A, STRN3, TOP3B, PARAIL, TAF12-DT, ARID1A, LTV1, AMBRA1, UBA2, KHDRBS1, FBXL4, UBE3A, SLC35A3, TAF15, AFG2A, SINHCAF, SVIL-AS1, LRPAP1, POLQ, SUCO, RHBDL1, IGHMBP2, RASA1, B3GALT1-AS1,
RPTOR, RANBP9, TASOR2, SNAI3-AS1, LSM14B, OTUD5, KMT2A, DHRSX, LRRC8D, CHCHD3, NAF1, MAT2A, SEC16A, AKAP8, NCAPD3, MLLT1, FBXO22, HECTD4, FKBP5, CDKAL1, UVSSA, ATL2, ATAD3B, ADGRV1, FOXJ3,
TRANK1, SSU72, ZNF385D-AS1, GALK2, RCC1L, CLASRP, KIF13A, FAR2P4, GUSB, RPL10A, UNC119B, SLC66A2, NISCH, VRK1, PPP2R2D, ZNF780A, FBH1, DDOST, TAS2R14, MTG1, USP3, TGFBR1, BRD4, RIC1, SECISBP2,
PRKCB, ANO9, BACH1, MIR3667HG, SLC38A1, DLG5, SND1, CDK13, LRP5L, MED13, SNX14, RPAP2, NDUFS6, ZNF562, NSD2, ZNF695, DNAH14, UBALD2, TTN-AS1, SH2B3, CDK1, SAMM50, RRP1, MTREX, ABHD5,
FAM222B, DOCK9, TCF12, EMSY, PPP3R1, SPEN, USP34, ZFYVE27, CEP192, MOCS1, FBXO45, EIF3G, TNFRSF10A, SON, HIC2, ANKRD36B, ARF1, KRABD5, CENPC, NPRL3, RPL13A, ACSL3, PRC1, NFIC, MRPS25,
TLK1, CPQ, UBR5, FUS, ZNF138, DGCR6L, USP7, SSX2IP, CERT1, SKI, BMP2K, MAGI3, DNAJC1, SPRED2, EGLN3, LARP1, PRPSAP2, SMYD3, SIL1, ACTR3C, TMLHE, ABCA11P, ZNF75D, ADAM9, CYTOR,
VPS13B, C1GALT1, BRF1, ZNF644, PDZD8, PFKL, MAP3K20, SPDYA, AFDN, PLEKHB2, DHX38, EXOC6, ATN1, UBE2L3, GTPBP4, UBE2G2, DNAJB6, ZNF706, ASH1L, AGAP3, FHIT, RHOBTB3, DYRK1A, STAU2, CASP9,
LSM8, TEX10, SDHAP1, TRAPPC10, IGF2BP3, ARHGAP17, PI4KA, COL18A1, LSM4, PRKAR2B, PHKB, RICTOR, MCM7, MXRA7, SRSF5, SNX25, MAPRE1, ASXL1, MORF4L1, MRPL14, MED26, UBAP2L, ARFGAP1, GDI2, RABGAP1L,
PHF21A, DYNC2I1, GOLGA8A, PDS5B, ZMYND8, ZNF736, GALNT12, CARD18, CMSS1, GPHRA, PANK2, KCNH2, HAGHL, IER2, SPIRE1, MYBL2, FN3KRP, RAF1, WDR70, ANKRD28, FDFT1, SUN1, PSMB7, CREB3L2, CHASERR,
CHTF18, CUL1, KBTBD2, RBFA, TNIK, CMIP, COG5, PRKCA, KDM3B, RPL22, ARL15, SIK3, WRN, SAP30BP, TFDP1, P4HB, RABL6, KDM6A, FAM20B, CAPN15, ST8SIA6, STAU1, EIF4G3, PROSER2-AS1, RAPGEF2,
NLRP1, SRSF4, SREBF1, TRAPPC12, MAD2L1, RCCD1, STK24, YTHDF1, NIPA1, ARRB1, NPM1, OSBPL3, OXR1, METTL15, ERBIN, ZNF518A, PITX1-AS1, ZMYM2, TOP2B, PLXDC1, UBP1, MTHFD1L, CUX1, BIRC6, CREBBP,
DIP2B, HAPSTR1, HBS1L, SMCO4, HSD17B4, RBMX, UBN1, CCDC26, PCMTD1, PDCD10, DEPDC1B, PPP4R1, LINC00240, CNNM3, NUP214, COL22A1, MED25, PHF20, DIDO1, SNX13, CDYL, SCART1, ZNF148, SLC25A37, SAFB2,
ABL1, BRD7, CDC45, RAB11FIP1, ADARB1, CENPK, ECI1, PPFIA1, SLC39A10, GLUL, ECHDC1, MYLIP, ZNF782, SIRAL2, MIR3681HG, LRRC14, OSBPL8, NETO2, BANP, RALB, ASB1, TBC1D22B, PPP6R3, LARP4B, GLMN,
PPP1CB, AGFG1, SUPT3H, GBE1, NDUFS4, TNRC6A, SDHAF3, ARFGAP2, DMXL2, NADK, CCDC91, RER1, PIEZO1, NFRKB, UBAP2, U4, ZNRF3, SLC39A11, ZNF124, SLC25A39, RANBP10, CDC73, RIF1, AKT1, CLPTM1,
VWDE, ANKRD27, ZNF384, EPB41, SUB1, TFRC, RAB1B, U3, CDCA4, CDK7, KHSRP, GUSBP18, CR1L, AGPS, SLC20A2, IPPK, YWHAE, HNRNPK, MPP1, ZNF496, GATAD2A, SPTSSA, EXOSC3, RNGTT, ZNF180,
CPED1, KCNMB2-AS1, IDI1, SH3BGRL2, MAST2, AHNAK, TYK2, POLK, CNST, SET, ELL, RBM12B, BLCAP, NFATC3, CFDP1, FBXO31, LINC01087, HJURP, ERI3, SENP7, LUC7L2, PEX26, SLC18B1, GALNT11, SETD2,
SIN3B, NAP1L4, TYW1B, SAMD4A, TRAPPC9, PRAME, KPNA6, MIER2, AUH, SUN2, SKP1, UBE2D3, MED15, RNF24, BRD1, YTHDC2, MKI67, RNF114, TFB2M, CD2AP, PMS2P3, GOLGA3, AKT2, RRBP1, ESYT2,
ZFAND2A, PCBD2, KDM4B, MAP4K4, SELENOF, NUDCD3, AGO2, KLHDC4, MIR497HG, OLA1, RANBP1, MIR17HG, SCHLAP1, ZCCHC7, KCNIP2, TYMS, PACS1, DOT1L, NDUFAF2, CTNNB1, SDF4, COP1, SUCLG2, CCDC18-AS1, PNCK,
SLF1, TRMU, UBA6, ORC4, CEP72, ZNRF1, MAN1B1, ZC3H3, MRPL41, ZNF266, NBAS, KDM1A, PRIM2, JADE1, TSC22D4, SRPK1, SLAIN2, CHLSN, EIF3B, ZMYND11, BCL2L2-PABPN1, NPAT, SQLE, LRRC47, USP22,
SELENOO, RPL10, ATF7IP2, ARMC3, PAFAH1B1, RBM33, RNF213, RPL32, CEP120, MLLT10, FAM110B, G2E3, CSNK1A1, COPG2, PTPN1, MARCHF8, FAM168B, ZFP91, DDX17, TBC1D22A, UPF1, CCDC82, BRD9, TNPO3, EIF4G2,
ZNF787, DDHD2, AHCTF1, PPIL2, HBG2, RBM34, NIPBL, DYNC2I2, RPS26, TENT4A, GOLGA1, TUSC3, INTS11, HEPH, R3HCC1L, PNPLA2, MDN1, PDCD6P1, RNA5SP304, GALNT2, FOXN2, NFATC2, YY1AP1, SAFB, ZNF778,
MRPS6, HNRNPA2B1, INPP4A, APBA2, SCRIB, SH3GL3, PTP4A3, TRIM28, FBRSL1, EIF2AK1, TEX14, EIF4G1, LINC01962, ARID3A, CEP350, LINC01194, IMMP1L, SF3B3, UBE2Q2P1, OTUD3, CEP44, DAPK1, CYC1, ADNP, MIER1,
HPCAL1, ZBED4, DLG1, RPS3, TRAK1, USP9X, FRYL, TYW1, PUM1, EYA3, DLEU1, FNDC3B, FOXO3, C19orf48P, ZFAS1, VCL, PGGHG, RELCH, CPSF1, SPG7, PTBP1, STK25, ZC3H4, MKRN2, ZNF274,
NCK2, BLOC1S5, CAMTA1, RPS6KC1, MKLN1, SLC25A24P1, LINC03009, TRNT1, YIPF6, ERO1A, SLC25A17, ZNF564, CEPT1, AURKA, CD46P1, FAM193A, SSBP3, SYNCRIP, CLCN7, MAEA, RPS9, ARRDC1-AS1, NPLOC4, PTOV1, NFE2L2,
ZNF84, NAA15, C8orf76, CPNE1, ZNF160, JARID2, PDS5A, AIG1, TPD52L2, CAMSAP1, KLC1, FAM13B, LINC02882, DHX30, CCNT1, UBAC1, CHD4, ABCC5, TACC3, G3BP1, USP15, BAG2, CEP192P1, ITGB1, FANCL,
LUC7L3, ZNF292, TPTEP2-CSNK1E, DVL1, WASHC3, OGA, OXSR1, POM121, CHD7, ZNF789, TTC32, TTC28, SEC22A, NELFB, NUTM2B-AS1, BCL2L2, FYTTD1, FBXO46, N4BP2L2, SMARCA4, NEAT1, CTTN, CCDC7, NPHP4, TELO2,
AFG3L1P, ANAPC5, LINC01524, TCERG1, PI4KAP1, USF2, NF1, LINC01748, CKAP5, CTDSPL2, XPO1, ZC3H18, HTT, TMEM161B, TMEM259, LINC01138, NCOA1, MIR29B2CHG, ERMARD, SERPINB6, CNOT2, PITPNA, MED13L, NAPB, SLC38A4-AS1,
ANKRD12, HEIH, PPP2R5C, RASA2, SLC9D1, TGFB1, UNKL, SURF4, RPS6, INPP5A, ANKRD13D, CAVIN2-AS1, RPL18, PTTG1IP, RBM14, ILRUN, EIF4B, TMEM135, TMC6, MBTPS1, SCYL2, APLF, BCOR, RPS10-NUDT3, FBL,
RBBP5, TAS2R4, SGTA, SEPTIN2, IQCE, FIP1L1, RPRD2, PGK1, ERCC2, NR6A1, RSF1, ALG13, RAPGEF6, SRBD1, LBR, CRLS1, GATA2-AS1, RHOQ, PPP1R14C, PPP1R12C, LINC03077, TUBGCP3, ATXN2, HACD3, CLEC2D,
PDCD6IP, RACGAP1

RNA-binding protein and cell line: HNRNPM K562
